Organism: Danio rerio
Source: FishEnrichr library GO Molecular Function 2018
Set type: genes annotated to a Gene Ontology molecular function

Genes (21):
mef2aa, mef2ab, mef2b, mef2ca, mef2cb, mef2d, six1a, six1b, six2a, six2b, six3a, six3b, six4a, six4b, six5, six6a, six6b, six7, six9, tardbp, tardbpa

Gene set: transcriptional activator activity, RNA polymerase II distal enhancer sequence-specific binding (GO:0001205)
